# nitric oxide binding

Organism: Mus musculus
Source: Gene Ontology annotations
Aspect: molecular function
Evidence codes: IEA electronic annotation; ISO sequence orthology; ISS sequence or structural similarity

Binding to nitric oxide (NO).

Genes annotated directly (5):
- Cbs (cystathionine beta-synthase): enables, IEA; ISO
- Gucy1a1 (guanylate cyclase 1, soluble, alpha 1): enables, ISO
- Gucy1b1 (guanylate cyclase 1, soluble, beta 1): enables, ISO; IEA
- Gucy1b2 (guanylate cyclase 1, soluble, beta 2): enables, ISO
- Thap4 (THAP domain containing 4): enables, ISS; IEA; ISO

Identifier: GO:0070026
Synonyms: nitrogen monoxide binding; nitrosyl binding; NO binding
Parent terms: is a small molecule binding
